Organism: Homo sapiens
Source: miEAA, TransmiR Transcription factors precursor

microRNAs (23):
hsa-mir-3648-2, hsa-mir-155, hsa-mir-654, hsa-mir-300, hsa-mir-200b, hsa-mir-663a, hsa-mir-200c, hsa-mir-12136, hsa-mir-376a-2, hsa-mir-429, hsa-mir-4485, hsa-mir-1185-1, hsa-mir-8075, hsa-mir-146a, hsa-mir-4477a, hsa-mir-141, hsa-mir-4278, hsa-mir-200a, hsa-mir-4525, hsa-mir-376b, hsa-mir-376a-1, hsa-mir-10396a, hsa-mir-376c

microRNA set: EED
